Letairis
Homo sapiens, DSigDB

Evidence: text mining of abstracts

Genes named with it (6):
- CDT1 (chromatin licensing and DNA replication factor 1): PMID 20811346, 20811346, 21501604, 23219525, 23219525, 24498134
- CYGB (cytoglobin): PMID 20923245, 20811346, 23748747, 21501604, 22205719
- DDR2 (discoidin domain receptor tyrosine kinase 2): PMID 22311911, 20395700, 23906950, 23578069, 23997048
- EDN1 (endothelin 1): PMID 24583865, 24583865, 23648946, 24389822, 24389822, 24499136
- EDNRA (endothelin receptor type A): PMID 20142023, 23709116, 24960187, 24851934, 24976759, 21501604
- EREG (epiregulin): PMID 23077657, 22819360, 24851934, 23037008, 20628435
